Organism: Homo sapiens
Source: Harmonizome dataset GO Biological Process Annotations 2015
Set type: biological process

Genes (45):
- ADK (adenosine kinase)
- AK9 (adenylate kinase 9)
- ALDOA (aldolase, fructose-bisphosphate A)
- ATP5F1A (ATP synthase F1 subunit alpha)
- ATP5F1B (ATP synthase F1 subunit beta)
- ATP5F1C (ATP synthase F1 subunit gamma)
- ATP5F1D (ATP synthase F1 subunit delta)
- ATP5F1E (ATP synthase F1 subunit epsilon)
- ATP5MC1 (ATP synthase membrane subunit c locus 1)
- ATP5MC2 (ATP synthase membrane subunit c locus 2)
- ATP5MC3 (ATP synthase membrane subunit c locus 3)
- ATP5ME (ATP synthase membrane subunit e)
- ATP5MF (ATP synthase membrane subunit f)
- ATP5MG (ATP synthase membrane subunit g)
- ATP5MGL (ATP synthase membrane subunit g like)
- ATP5PB (ATP synthase peripheral stalk-membrane subunit b)
- ATP5PD (ATP synthase peripheral stalk subunit d)
- ATP5PF (ATP synthase peripheral stalk subunit F6)
- ATP5PO (ATP synthase peripheral stalk subunit OSCP)
- ATP6V0A1 (ATPase H+ transporting V0 subunit a1)
- ATP6V0A2 (ATPase H+ transporting V0 subunit a2)
- ATP6V0A4 (ATPase H+ transporting V0 subunit a4)
- CHCHD10 (coiled-coil-helix-coiled-coil-helix domain containing 10)
- DMAC2L (distal membrane arm assembly component 2 like)
- LDHC (lactate dehydrogenase C)
- MT-ATP6 (mitochondrially encoded ATP synthase 6)
- MT-ATP8 (mitochondrially encoded ATP synthase 8)
- NIPSNAP2 (nipsnap homolog 2)
- NME1 (NME/NM23 nucleoside diphosphate kinase 1)
- NME3 (NME/NM23 nucleoside diphosphate kinase 3)
- NME4 (NME/NM23 nucleoside diphosphate kinase 4)
- NME5 (NME/NM23 family member 5)
- NME6 (NME/NM23 nucleoside diphosphate kinase 6)
- NME7 (NME/NM23 family member 7)
- NME8 (NME/NM23 family member 8)
- NME9 (NME/NM23 family member 9)
- PKLR (pyruvate kinase L/R)
- PRKAG2 (protein kinase AMP-activated non-catalytic subunit gamma 2)
- RP2 (RP2 activator of ARL3 GTPase)
- SLC25A13 (solute carrier family 25 member 13)
- STOML2 (stomatin like 2)
- SURF1 (SURF1 cytochrome c oxidase assembly factor)
- TCIRG1 (T cell immune regulator 1, ATPase H+ transporting V0 subunit a3)
- TGFB1 (transforming growth factor beta 1)
- VPS9D1 (VPS9 domain containing 1)

Gene list: purine nucleoside triphosphate biosynthetic process
The chemical reactions and pathways resulting in the formation of purine nucleoside triphosphate, a compound consisting of a purine base linked to a ribose or deoxyribose sugar esterified with triphosphate on the sugar. (Gene Ontology, GO_0009145)
Link: http://amigo.geneontology.org/amigo/term/GO:0009145
